# X-linked intellectual disability-psychosis-macroorchidism syndrome

Organism: Danio rerio
Source: Alliance of Genome Resources disease annotations
Evidence codes: IEA electronic annotation

A syndromic X-linked intellectual disability characterized by moderate intellectual deficit, manic-depressive psychosis, pyramidal signs and macroorchidism that has material basis in mutation in the MECP2 gene on chromosome Xq28.

Associated genes (1):
- mecp2 (methyl CpG binding protein 2): implicated via orthology, IEA based on MECP2 (Hsa)

Identifier: DOID:0060827
Synonyms: INTELLECTUAL DEVELOPMENTAL DISORDER, X-LINKED, SYNDROMIC 16; Lindsay-Burn syndrome; mental retardation with psychosis, pyramidal signs, and macroorchidism; MRX16; MRX79; MRXS13
Parent terms: is a syndromic X-linked intellectual disability; is a syndrome; is a psychotic disorder; is a Muscle Spasticity
